hereditary systemic amyloidosis 3
Rattus norvegicus, Rat Genome Database disease ontology annotations

An amyloidosis that is characterized by a wide clinical spectrum including amyloid neuropathy, nephropathy, hepatopathy, and cardiomyopathy. Amyloid deposition occurs in various other tissues, including skin, larynx (resulting in hoarseness), and testis (resulting in infertility). Caused by heterozygous mutation in the APOA1 gene on chromosome 11q23.

Identifier: DOID:9009443
Synonyms: AMYLD3; AMYLOIDOSIS, HEREDITARY SYSTEMIC 3; AMYLOIDOSIS, IOWA TYPE; AMYLOIDOSIS, TYPE III; AMYLOIDOSIS, TYPE IV; AMYLOIDOSIS, VAN ALLEN TYPE
Parent terms: is a autosomal dominant disease; is a Familial Amyloid Polyneuropathies
Evidence codes: ISO sequence orthology

Genes annotated directly (1):
- Apoa1 (apolipoprotein A1): ISO from OMIM; ISO from ClinVar PMID:25741868
